Gene list: PMC9695404-fped-10-1010886.pdf-0-ARX ARX
Species: Homo sapiens
Database: Enrichr library Rummagene transcription factors
Study: PMC9695404
Set type: gene sets mined from supplementary tables of open-access papers
Resource: https://rummagene.com/

Genes (23):
ABAT ALDH7A1 ALPL CDKL5 DDC DHFR DHFR2 ERCC6 ERCC8 ETHE1 FOLR1 FOLR2 FOLR3 FOXG1 GAMT GATM MECP2 PHGDH PNPO PSAT1 SLC19A1 SLC46A1 SLC6A8
